Transcription factor: FOXR2 (forkhead box R2)
Species: Homo sapiens
Database: ChEA3 tissue library, liver
Content: genes co-expressed with the factor in samples of this tissue

Co-expressed genes (300):
RP11-167P23.4, CTSL3P, RBMY2AP, MAGEB2, CT55, BOLA2B, TSPY1, TSPY10, TSPY6P, TSPY8, HIGD1AP2, IGHV3-53, TSPY2, TSPY9, CTAG2, E2F6P2, PDCL2, RBMY3AP, IGHV3-73, TSPY3, TSPY7P, IGLV7-46, RBMY2CP, RBMY2DP, MTCO1P47,
AC093063.2, LCE2D, MAGEC1, TAS2R1, MTCYBP4, IGKV1-16, TYW2, IGHV3-33-2, RP11-640M9.4, S100A9, RP11-73B2.3, SAPCD2P4, AC002429.4, SOHLH2, MAGEC2, RPS4Y2, KRT8P28, CTD-2269E23.3, RP11-810K23.7, CH17-224D4.1, KRTAP19-5, VENTXP3, IGLC1, IGKV1-17, XAGE1A,
IGHVIV-44-1, RPL36A, FAM8A2P, RPL23AP42, CTC-339O9.2, XAGE1B, SNRPD2, POM121L12, BOLA2, CSAG3, IGKC, HNRNPA1P69, IGLC3, CTD-2134P3.2, RPS15, PDAP1, RPS27, IGHG4, NDUFB9, KLHL38, IGHV3-21, IGHV3-30, SRSF1P1, KISS1, NXF2,
PNMA5, SF3B4, VAX1, PFDN6, SPCS1, GAST, IGHG1, TEX29, PSMB4, OR10Y1P, RPS16, OR52E4, C19orf53, MAGEA9, NKX2-6, CCL18, GS1-69O6.1, POLR1G, IGKV2-28, MAGEB1, GAGE12F, GAGE12G, FBXO46, IGLC2, UBL7,
GRAMD4P4, DCAF8L2, RPL36, CSPG4P4Y, C2orf69P1, SMCO1, RP11-550A9.1, IGHVII-44-2, RLN3, RPLP2, AP000362.1, CRTC2, RP11-402P6.15, ZNF733P, NLRP5, EXOSC5, TSPY4, RP11-347H15.5, DDX43P3, MAGEA2, RP11-301M17.2, RPS28, CSAG1, RPS26, PFDN2,
RP13-177J6.1, RP13-177J6.2, IGHV1-3, CH17-38B12.4, RPS21, RBMY1E, RBMY1A1, NBPF21P, RSPO4, COX8A, AC007322.1, MAGEA3, C8orf76, TM4SF20, IGKV4-1, IGLV4-69, DEFB126, MRPS21, PLAC1, RPL23AP95, RPL30, WASHC5, RPL38, NXF2B, EIF3G,
TSPY15P, UBA52, FAM133A, IGHV1-2, MAGEC3, RP11-323A7.1, GOLGA6L16P, RP11-32D4.1, SCAMP3, PES1P1, DCAF4L2, SPATA31A5, EXOSC4, IGHV3-36, OR52Q1P, GPAT2, RP11-419C19.1, GPATCH4, SNX19P1, UBE2Q1, GTSF1, RP11-388K12.3, TATDN1, IGLV2-14, ERCC1,
PHF20L1, NDUFB7, TMEM115, AC087499.9, TSPY17P, GAGE1, RP11-655G22.2, CDC37, EIF3K, AC024592.12, GAGE13, MYH16, S100A8, THEM4, RARRES2P6, GAGE2A, USP19, IGKV3-11, STAC, SPTBN4, SLC39A1, PAGE1, IGHV3-33, MAN1A2P1, LAG3,
XAB2, WDR18, RPL17P1, PPP4R3C, ZNF296, TNIP2, FAM8A6P, DSCC1, LSM7, IGHV3-15, NETO1, POLD2P1, OR8B12, RP11-368M16.7, PMPCAP1, MIPEPP2, PSMD4, RP11-95P9.1, LUZP4, NFKBIB, PLA2G2D, DPM3, CYCSP49, RP11-367O10.1, CLPSL1,
DPH2, JTB, MZB1, RP11-218E15.1, ENPP6, TIMM10, BASP1P1, SPATC1L, IL4I1, RP11-260A9.1, FARSA, DENND4B, YJU2, RPL23AP43, ZNF598, OR52E8, TRMT6, CH17-224D4.2, TGIF2LX, OR8B1P, LYPD5, ATP5MF, IGHV1-18, RBMY2FP, ZNF729,
CLEC2L, MRPL9, CXorf49, CXorf49B, OBP2A, LVRN, IGLV2-11, MUSTN1, IGLV3-21, OR2AT1P, IGLV1-51, TDRKH, UQCRB, MAGEA12, RPL41, SOX5P1, NOC2L, PPAN, SLIRP, NDUFB10, AC010141.8, RP1-130L23.1, KRTCAP2, IGHVIII-38-1, SPANXA1,
SPANXA2, SIRT6, NHP2, SART1, RPL12P34, FAM197Y8, MAGEA9B, PPP1R2P10, GTPBP4, BCL2L12P1, IFI30, UBAP2L, STX10, SYMPK, RP11-419C19.3, AHSA1, HS3ST3A1, SURF2, TRMT61A, RPLP1, BAGE2, RP11-462H3.2, VENTXP5, ABHD14A, SLC30A8
